Relations of Homo sapiens HNRNPA3P1 in curated interaction databases, through Pathway Commons

HNRNPA3P1 interacts with MEPCE (BioGRID) [PMID 17643375]; WIPI1 (BioGRID) [PMID 20562859].